Epithelial cell, Liver
Homo sapiens, CellMarker 2.0

Cell Ontology: CL:0000066
Papers: Transcriptomic profiling across the nonalcoholic fatty liver disease spectrum reveals gene signatures for steatohepatitis and fibrosis. Science translational medicine 2020 (PMID 33268509) | Direct Comparative Analyses of 10X Genomics Chromium and Smart-seq2. Genomics, proteomics & bioinformatics 2021 (PMID 33662621)
Tissue: Liver
Condition: normal

Marker genes (6):
- EPCAM (epithelial cell adhesion molecule): experiment (PMID 33268509, 33662621)
- KRT18 (keratin 18): experiment (PMID 33268509, 33662621)
- KRT8 (keratin 8): experiment (PMID 33662621)
- KRT19 (keratin 19): experiment (PMID 33268509)
- KRT7 (keratin 7): experiment (PMID 33268509)
- ALB (albumin): experiment (PMID 33268509)
